developmental and epileptic encephalopathy 36
Rattus norvegicus, Rat Genome Database disease ontology annotations

A developmental and epileptic encephalopathy characterized by X-linked dominant inheritance of infantile onset of seizures, delayed psychomotor development and in some patients dysmorphic features that has material basis in heterozygous mutation in the ALG13 gene on chromosome Xq23.

Identifier: DOID:0080470
Synonyms: ALG13-RELATED CONDITION; DEE36; early infantile epileptic encephalopathy 36; EIEE36
Parent terms: is a congenital disorder of glycosylation type I; is a early infantile epileptic encephalopathy; is a X-linked dominant disease; is a developmental and epileptic encephalopathy
Evidence codes: ISO sequence orthology

Genes annotated directly (2):
- Alg13 (ALG13, UDP-N-acetylglucosaminyltransferase subunit): ISO from OMIM; ISO from ClinVar PMID:16199547
- Alg10 (ALG10, alpha-1,2-glucosyltransferase): ISO from ClinVar PMID:25741868
